Organism: Homo sapiens
Source: Harmonizome dataset Pathway Commons Protein-Protein Interactions
Set type: interacting protein
Association: protein-protein associations from low-throughput or high-throughput protein-protein interaction data
Measurement: association by data aggregation

Genes (384):
AARS1, ABCD1, ACLY, ACOT8, ACTG1, ACTG2, ACTN1, ACTN2, ACTN3, ACTN4, ADK, AFG3L2, AGPAT5, AHCY, AIMP1, ALAD, ALDH18A1, ALDH1L2, ALDH2, AP1B1, AP2B1, AP3B1, APEH, ARHGAP4, ARHGEF2,
ARHGEF7, ATAD1, ATAD3A, ATAD3C, ATG7, ATL3, ATP1A1, ATP1A2, ATP1A3, ATP1A4, ATP2A1, ATP2A2, ATP2A3, ATP2B1, ATP2B2, ATP2B3, ATP2B4, ATP4A, ATP5F1B, ATP6V1A, ATP6V1B2, ATP6V1H, ATXN10, BABAM2, BAG6,
BUB3, BZW2, CACYBP, CAMK2D, CAND1, CANX, CAP1, CAPN2, CAPZA1, CARD9, CARS1, CAT, CCT2, CCT3, CCT5, CCT6A, CCT7, CCT8, CDC37, CHI3L1, CKAP4, CLGN, CLTC, CNOT10, CNOT11,
CNOT3, COLGALT1, COPA, COPB1, COPB2, COPE, COPG1, COPG2, CORO7, CPSF6, CPT1A, CSDE1, CSE1L, CSNK1A1, CSTF3, CTBP2, CTPS1, CUL4A, CUL4B, CYFIP1, CYFIP2, CYRIA, CYRIB, DARS1, DCTN2,
DDB1, DDOST, DHCR24, DHCR7, DHPS, DHX15, DHX9, DLST, DNAJA1, DNAJA2, DNAJC9, DNM1, DNM1L, DNM2, DNM3, DOCK8, DPYSL2, DYNC1I2, DYNC1LI2, EEF1D, EEF1G, EEF2, EFTUD2, EHD1, EHD4,
EIF3B, EIF3D, EIF3F, EIF3H, EIF4A1, EIF4A2, EIF4G1, EIF4G3, ELMO2, ERGIC3, ERLIN1, ERLIN2, ESYT1, ESYT2, EXOC5, FAF2, FAR1, FASN, FDFT1, FGFR1, FKBP8, FLNA, GALK1, GARS1, GART,
GFPT1, GFPT2, GMPS, GNA12, GNA13, GNAI2, GNAI3, GNAL, GNAO1, GNAS, GNAT3, GPX4, GRB2, GRK2, GRK3, GTF2I, GYS1, HADHA, HADHB, HARS1, HAT1, HEATR3, HNRNPD, HNRNPH1, HNRNPM,
HNRNPR, HSF1, HSP90AA1, HSP90AA2P, HSP90AA4P, HSP90AB1, HSP90AB2P, HSP90AB4P, HSP90B1, HSPA9, HSPD1, IARS1, IDH1, IDH2, IKBIP, IKBKB, IKBKG, ILKAP, IMMT, IMPDH2, IPO5, IPO7, IPO8, IPO9, ITGB2,
KARS1, KCTD12, KHSRP, KIF5A, KIF5B, KIF5C, KLC1, KPNB1, KTN1, LANCL1, LANCL2, LARS1, LCP1, LMAN2, LONRF2, LPCAT1, LPCAT2, LRPPRC, LRRC8C, LRSAM1, M6PR, MAPK1, MARS1, MCM2, MCM4,
MCM6, METTL1, MOGS, MSH2, MTA2, MTMR2, MYH9, MYO1E, MYO1F, NCAPG, NCKAP1L, NCSTN, NDUFS1, NEK9, NIBAN1, NOMO1, NONO, NRDC, NSF, NUCB1, NUCLEOLIN, OGDH, OGDHL, OLA1, OPLAH,
OTUD5, OTULINL, PABPC1, PABPC3, PABPC4, PAICS, PCBP1, PCBP2, PDCD6IP, PDHA1, PDHB, PDIA6, PFKL, PFKP, PHGDH, PKLR, PLAA, PLIN3, PLOD1, PLS1, PLS3, POLD1, PPA2, PPP1CA, PPP1CB,
PPP1CC, PPP2CB, PPP2R2A, PPT1, PRKACA, PRKACB, PRKAG1, PRKCD, PRKDC, PRMT1, PRMT5, PRR4, PSMC3, PSMC4, PSMC5, PSMC6, PSMD1, PSMD11, PSMD12, PSMD13, PSMD14, PSMD2, PSMD3, PSMD6, PSMD7,
PTK2B, QARS, RARS1, RBBP4, RNF2, RNH1, RNPEP, RPL23A, RPL37A, RPLP0, RPS6KA1, RPS6KA2, RPS6KA3, RRM1, SART3, SCAMP3, SCCPDH, SCFD2, SCYL1, SDHA, SEC23B, SEC63, SERPINB8, SERPINH1, SET,
SF3A1, SFXN3, SH3BP1, SLC1A5, SLC25A12, SLC25A13, SLC25A24, SLC3A2, SLC7A5, SMARCB1, SPG21, SQOR, SRPRA, STAT3, STXBP2, SUMO2, SUN2, SURF4, SYNCRIP, TARS1, TECR, TIMM50, TMPO, TNPO1, TNPO2,
TP53, TPP1, TRAP1, TRIM28, TRIP13, TUBAL3, TUBB1, TUBB3, TUBB4A, TUBB8, TUFM, UBA1, UBA7, UBC, UBE3C, UQCRC2, USP11, USP15, VARS1, VCP, VDAC2, VPS35, WARS1, WASHC5, WDR77,
XPO1, XPO4, XPO7, XPOT, XRCC4, XRCC5, XRCC6, ZMPSTE24, ZWILCH

Gene set: CTPS2
CTP synthase 2. The protein encoded by this gene catalyzes the formation of CTP from UTP with the concomitant deamination of glutamine to glutamate. This protein is the rate-limiting enzyme in the synthesis of cytosine nucleotides, which play an important role in various metabolic processes and provide the precursors necessary for the synthesis of RNA and DNA. Cancer cells that exhibit increased cell proliferation also exhibit an increased activity of this encoded protein. Thus, this protein is an attractive target for selective chemotherapy. Alternative splicing results in multiple transcript variants. [provided by RefSeq, Aug 2013] (NCBI Entrez Gene Database, 56474)
Link: http://www.ncbi.nlm.nih.gov/gene/56474
